microRNA set: GUUCUGC
Species: Gallus gallus
Database: miEAA, miRBase Seed family mature

microRNAs (1):
gga-miR-1573
